Organism: Homo sapiens
Source: Alliance of Genome Resources disease annotations
Evidence codes: IAGP association of genotype and phenotype

Associated genes (1):
- RBM10 (RNA binding motif protein 10): implicated, IAGP

Disease: TARP syndrome
A syndrome characterized by talipes equinovarus, atrial septal defect, Robin sequence (micrognathia, cleft palate, and glossoptosis), and persistent left superior vena cava typically resulting in late prenatal or early postnatal mortality that has material basis in hemizygous mutation in the RBM10 gene on chromosome Xp11.3.
Identifier: DOID:0111780
Synonyms: Pierre Robin sequence-congenital heart defect-talipes syndrome; Pierre Robin syndrome-congenital heart defect-talipes syndrome; Pierre Robin syndrome with congenital heart malformation and clubfoot; RBM10-RELATED CONDITION; talipes equinovarus, atrial septal defect, Robin sequence, and persistence of left superior vena cava; talipes equinovarus-atrial septal defect-Robin sequence-persistence of the left superior vena cava syndrome
Parent terms: is a X-linked monogenic disease; is a clubfoot; is a congenital heart disease; is a Weissenbacher-Zweymuller syndrome
